# sphingolipid metabolic process (GO:0006665)

Organism: Caenorhabditis elegans
Source: WormEnrichr library GO Biological Process AutoRIF
Set type: genes linked to the term through PubMed papers that mention both

Genes (36):
- acs-20 (long-chain-fatty-acid--CoA ligase)
- acs-22 (Very long-chain fatty acid transport protein;long-chain-fatty-acid--CoA ligase)
- alfa-1 (ALS/FTD Associated gene homolog)
- ced-9 (Apoptosis regulator ced-9)
- cyp-13A12 (Cytochrome P450)
- cyp-25A1 (Cytochrome P450)
- cyp-33C8 (CYtochrome P450 family)
- daf-16 (Forkhead box protein O)
- daf-2 (Insulin-like receptor subunit beta;Protein kinase domain-containing protein;receptor protein-tyrosine kinase)
- daf-7 (Dauer larva development regulatory growth factor daf-7)
- egl-1 (Programmed cell death activator egl-1)
- fath-1 (Fatty acid 2-hydroxylase)
- gar-3 (Muscarinic acetylcholine receptor gar-3)
- hyl-1 (Ceramide synthase hyl-1;TLC domain-containing protein)
- hyl-2 (Ceramide synthase hyl-2)
- lagr-1 (putative ceramide synthase lagr-1)
- manf-1 (Mesencephalic astrocyte-derived neurotrophic factor homolog)
- mec-2 (Band 7 domain-containing protein;Mechanosensory protein 2)
- ncr-1 (NPC intracellular cholesterol transporter 1 homolog 1)
- nhr-13 (Nuclear hormone receptor family member nhr-13)
- nhr-49 (NR LBD domain-containing protein;Nuclear hormone receptor family member nhr-49)
- nhr-66 (Nuclear hormone receptor family member nhr-66)
- nhr-80 (Nuclear hormone receptor family member nhr-80)
- pha-4 (Defective pharyngeal development protein 4)
- skn-1 (BZIP domain-containing protein;Protein skinhead-1)
- slcr-46.3 (Proton-coupled folate transporter)
- sma-6 (Serine/threonine-protein kinase receptor sma-6)
- stl-1 (Stomatin-like protein stl-1)
- tat-2 (Phospholipid-transporting ATPase)
- tsp-12 (Tetraspanin-12)
- tsp-14 (Tetraspanin-14)
- tsp-21 (Tetraspanin-21)
- ugt-18 (UDP-glucuronosyltransferase)
- ugt-19 (glucuronosyltransferase)
- ugt-41 (glucuronosyltransferase)
- ugt-63 (glucuronosyltransferase)
